Gene set: ERV29
Organism: Saccharomyces cerevisiae
Source: YeastEnrichr library PPI Hubs BioGRID 2018
Set type: interaction partners of the named gene

Genes (81):
AGP1, ARF1, AVT4, BFR1, BSD2, CAB3, CAN1, CCDC155, CCR4, CDC19, CHS7, COS8, CSG2, DED1, DHH1, EFT2, EMC5, EMP24, EMP47, ERD1, ERG11, ERG25, ERP1, ERP4, ERP5,
ERV15, ERV25, ERV29, ERV41, FET3, GAS3, GAS4, GOT1, GPI2, GPI8, GTT1, HSC82, MAL11, MMP1, MSC7, NAB2, NDC1, PEX29, PMA1, PMP1, PMP2, POM33, POM34, PPZ1, RET2,
RPL4A, RPS17B, RPS4B, SAM3, SAR1, SCS7, SEC23B, SEC61, SEY1, SPC1, SRO9, SSA1, SSA2, SSB1, SSE1, SSH1, TAT1, TDH3, TEF2, TNA1, TPO3, TSC13, UIP3, VMA16, VMA2,
WBP1, WHI3, YHR140W, YND1, YPC1, YPL264C
